GO0045717 negative regulation of fatty acid biosynthetic process
Homo sapiens, miEAA, miRWalk GO mature

microRNAs (32):
hsa-miR-21-5p, hsa-miR-212-3p, hsa-miR-31-5p, hsa-miR-103a-3p, hsa-miR-31-3p, hsa-miR-100-5p, hsa-miR-181a-5p, hsa-miR-107, hsa-miR-186-5p, hsa-miR-106b-5p, hsa-miR-1-3p, hsa-miR-15a-5p, hsa-miR-183-5p, hsa-miR-615-3p, hsa-miR-92a-3p, hsa-miR-16-5p, hsa-miR-20a-5p, hsa-miR-335-5p, hsa-miR-124-3p, hsa-miR-26b-5p, hsa-miR-373-3p, hsa-miR-32-5p, hsa-miR-24-3p, hsa-miR-142-3p, hsa-miR-193b-3p,
hsa-miR-192-5p, hsa-miR-99b-3p, hsa-miR-484, hsa-miR-146a-5p, hsa-miR-148a-3p, hsa-miR-375-3p, hsa-miR-215-5p
